GO term: chemoattraction of axon
Species: Rattus norvegicus
Database: Gene Ontology annotations
Description: The process in which a neuron growth cone is directed to a specific target site in response to an attractive chemical signal.
Identifier: GO:0061642
Parent terms: is a positive chemotaxis; part of axon guidance; part of cellular response to chemical stimulus
Child terms with annotated genes: chemoattraction of dopaminergic neuron axon (1); chemoattraction of serotonergic neuron axon (1)
Aspect: biological process
Evidence codes: IEA electronic annotation; IMP mutant phenotype

Genes annotated directly (3):
- Lrp1b (LDL receptor related protein 1B): involved in, IEA
- Lrp2 (LDL receptor related protein 2): involved in, IMP PMID:26598525; IEA
- Lrp1 (LDL receptor related protein 1): involved in, IMP PMID:26598525; IEA

Further genes annotated to more specific terms (2):
Wnt5a, Wnt7b
